Organism: Xenopus laevis
Source: Gene Ontology annotations
Aspect: biological process
Evidence codes: ISS sequence or structural similarity

Genes annotated directly (1):
- tmem98.L (transmembrane protein 98 L homeolog): acts upstream of or within, ISS

Further genes annotated to more specific terms (1):
- mdfic.S (MyoD family inhibitor domain containing S homeolog)

GO term: negative regulation of protein localization to nucleus
Any process that stops, prevents or reduces the frequency, rate or extent of protein localization to nucleus.
Identifier: GO:1900181
Synonyms: down regulation of protein localisation to nucleus; down regulation of protein localization in cell nucleus; down regulation of protein localization in nucleus; down regulation of protein localization to nucleus; down-regulation of protein localisation to nucleus; down-regulation of protein localization in cell nucleus
Parent terms: is a regulation of protein localization to nucleus; is a negative regulation of protein localization
Regulates: negatively regulates protein localization to nucleus
Child terms with annotated genes: negative regulation of protein import into nucleus (1)
